Guvacoline hydrochloride
Homo sapiens, Probes & Drugs

Targets (5):
- CHRM1 (cholinergic receptor muscarinic 1): biochemical pActivity 4.52
- CHRM2 (cholinergic receptor muscarinic 2): biochemical pActivity 4.52
- CHRM3 (cholinergic receptor muscarinic 3): biochemical pActivity 4.52
- CHRM4 (cholinergic receptor muscarinic 4): biochemical pActivity 4.52
- CHRM5 (cholinergic receptor muscarinic 5): biochemical pActivity 4.52
